# MAK (male germ cell associated kinase)

Organism: Homo sapiens
Source: KEA3, The Kinase Library library
Content: substrates predicted from peptide-array kinase motifs

Predicted substrates (681):
ABCC4, ACBD3, ACVR2A, ADAM17, ADD1, ADRA1D, ADRB1, AEBP2, AFAP1, AGAP2, AGGF1, AHDC1, AHNAK, AKAP13, ALPK3, AMPH, ANAPC1, ANAPC2, ANK1, ANK2, ANKRD11, ANKRD13D, ANKRD34A, APBA1, APC,
AREL1, ARFGEF1, ARFGEF3, ARHGAP17, ARHGAP23, ARHGAP35, ARHGAP9, ARHGEF17, ARHGEF18, ARHGEF40, ARHGEF5, ARID1A, ARL6IP6, ASCL2, ASH1L, ATF7IP, ATG2A, ATN1, ATP2B1, ATXN2, AUTS2, AVPR2, BABAM1, BAD, BAG3,
BAHCC1, BAP1, BBC3, BCL11B, BCL2L12, BCL7C, BCL9L, BCOR, BEND5, BIN2, BIRC6, BLTP3B, BPTF, BRCA1, BRF2, BRSK1, BRSK2, BTBD1, BTBD10, CACNA1E, CACNA1H, CADPS, CAMSAP3, CARMIL2, CASKIN1,
CASS4, CAVIN3, CBARP, CBL, CCDC187, CCDC74A, CCDC74B, CCDC86, CCDC88B, CCDC9, CCDC97, CCNF, CDC7, CDCA5, CDHR2, CDHR5, CEBPB, CEBPE, CENPA, CENPV, CEP131, CEP170B, CEP350, CEP43, CEP89,
CHAMP1, CHST14, CLINT1, CNOT10, CNOT12, COASY, COBL, COL12A1, COL14A1, COL1A1, COL4A2, CPNE5, CPNE8, CRACD, CRACDL, CRACR2B, CREBZF, CROCC, CRTC1, CRYBG3, CSTF2T, CSTPP1, CTAG2, CTNND2, CUEDC1,
CYS1, DAB2IP, DAZAP1, DCUN1D4, DDX49, DDX54, DEAF1, DGAT1, DGKQ, DGKZ, DIDO1, DLG5, DMAC1, DNM1, DNM3, DNMBP, DOCK1, DOK2, DOT1L, DRD4, DROSHA, DTX1, DTX3L, DUSP8, E2F4,
EIF4ENIF1, EIF4G2, ELF1, EMILIN1, EML3, EMSY, ENOX1, ENOX2, EP300, EP400, EPC1, EPHB4, EPS8, EPS8L3, ERMP1, EXD2, EXO1, EXOC3L2, EZH2, FAM110A, FAM110D, FAM169A, FAM178B, FAM53C, FANCE,
FANCG, FANCM, FARP1, FARP2, FAT2, FBRS, FBRSL1, FBXO46, FCHO2, FGD2, FGD4, FHDC1, FILIP1L, FKBP15, FMNL1, FOXL2, FRS2, GAS2L1, GATAD2A, GFI1, GFPT1, GFPT2, GIGYF1, GIGYF2, GIPC1,
GLI2, GNAS, GON4L, GON7, GORASP1, GPHN, GPRIN1, GRB7, GSE1, GSS, GTF2F1, GTF2I, HABP4, HASPIN, HCN2, HEATR5A, HECTD1, HELZ, HEPACAM, HEYL, HIC1, HIRIP3, HIVEP2, HMGB1, HNRNPF,
HNRNPUL1, HOXD9, HPS3, HPS6, HSF1, HSH2D, HSPA12B, HTRA2, HVCN1, ICE1, ICE2, IFT74, IL17RC, IL2RB, IL4R, INCENP, INF2, INO80C, INO80E, INPP5E, INTS8, IQCE, IRAK1, IRS2, IRX5,
ITCH, ITPKA, JMJD1C, JUND, KALRN, KANK1, KANK2, KANK4, KANSL3, KAT5, KAT7, KATNA1, KATNIP, KBTBD11, KCNB1, KCNQ1, KCNQ3, KDF1, KDM6B, KHNYN, KIF19, KIF1A, KIF1C, KIF24, KIF26A,
KIR3DL1, KLF11, KLF2, KLHDC4, KMT2B, KMT2C, KMT2D, KMT5A, KSR1, KSR2, LARP1, LARP4, LATS1, LBR, LCP2, LHX2, LIN37, LIN54, LMOD2, LRFN4, LRP2, LRP5, LRP6, LRRC1, LSM11,
LYL1, MAML1, MANEAL, MAP1A, MAP1S, MAP2, MAP2K1, MAP2K2, MAP3K1, MAP3K11, MAP3K21, MAP7, MAP7D1, MAP7D2, MAPKAPK2, MAPRE2, MAPT, MARVELD2, MAST1, MAST2, MAST3, MAST4, MAZ, MBOAT7, MCM9,
MED12, MED12L, MED13, MED9, MEF2D, METTL14, MFF, MICAL3, MICALL1, MICALL2, MIIP, MKI67, MLXIPL, MMACHC, MORC2, MPG, MPLKIP, MRTFA, MSL1, MTA2, MTCL1, MTX1, MYC, MYCL, MYCN,
MYLK2, MYO16, MYO18B, MZF1, N4BP3, NCBP3, NCF1, NCF2, NCKAP5L, NFATC1, NFATC3, NFATC4, NFIX, NHSL1, NHSL3, NIBAN2, NIBAN3, NIPBL, NKX2-4, NLGN2, NOCT, NOTCH3, NOTO, NPHP4, NR2F1,
NR3C2, NR4A2, NUMA1, NUP133, OBSCN, OCIAD1, OGA, OIP5, OPHN1, P2RY2, PACSIN3, PAGR1, PAK4, PALD1, PALLD, PALMD, PARD3, PCDH1, PCGF6, PCLO, PCNX3, PDE3B, PDGFRB, PEG10, PERM1,
PHACTR4, PHETA1, PHF12, PHF2, PHF20L1, PHLDB1, PHRF1, PI4K2A, PIK3C2B, PIK3R2, PIM2, PKMYT1, PKN3, PKP4, PLEKHA4, PLEKHA5, PLEKHA6, PLEKHG5, PLEKHG6, PLEKHO2, PLK4, PNKP, POLL, POLR3D, POM121,
PPFIBP2, PPM1J, PPP1CA, PPP1CB, PPP1CC, PPP1R10, PPP1R13B, PPP1R13L, PPP1R1A, PPP1R1B, PPP1R1C, PPP1R26, PPP1R35, PPP1R37, PPP1R3D, PPP2R3A, PRC1, PRDM1, PRICKLE3, PRKAG2, PROB1, PROSER3, PRR11, PRR14, PRR36,
PRRC2A, PRRT3, PRRT4, PTBP3, PTDSS2, PTPN11, RAB40C, RAB44, RABGAP1L, RAD54L2, RAD9A, RAP1GAP2, RAPGEF6, RAPH1, RASAL3, RASIP1, RASL11A, RAVER1, RB1, RBM12B, RBM17, RBM47, RBM8A, RC3H1, RC3H2,
REM2, REPIN1, RERE, REV3L, REXO1, RGL3, RGS14, RIPOR1, RITA1, RLF, RNF223, RNF5, ROBO1, RPL13, RPL18, RPS6KA4, RPUSD1, RRP1B, RSPH3, RYR1, SAC3D1, SACK1H, SAMD1, SART1, SASH1,
SCAF1, SCAF11, SCAP, SCNM1, SCRIB, SEC24B, SELENON, SEMA3F, SEMA4C, SEMA6B, SEPTIN9, SETD1A, SETD1B, SGIP1, SGK1, SH2D3A, SH3BP1, SH3PXD2B, SHANK3, SHB, SHKBP1, SHROOM2, SHROOM3, SIK1, SIPA1,
SIRT6, SKI, SLBP, SLC12A9, SLC2A6, SLCO4A1, SLX4, SMARCC1, SMC4, SMG5, SNAPIN, SND1, SNPH, SNW1, SNX11, SNX16, SOBP, SOS1, SOWAHC, SOX15, SOX18, SOX5, SPEG, SPEN, SPNS1,
SPNS2, SPTBN1, SRCAP, SRCIN1, SRP72, SRRM1, SRRM2, SRRM3, SRSF2, STAC2, STRN4, SUDS3, SUN2, SYAP1, SYN1, SYNPO2L, SYT17, TACC2, TAF3, TAF4, TAF6, TAF9, TANC1, TANC2, TBC1D10B,
TBC1D17, TBKBP1, TBX18, TBX21, TENM4, TEP1, TFAM, TFPT, TGIF1, TGM1, THAP7, THRAP3, TIPIN, TLK1, TMC8, TMED8, TMEM259, TMIGD2, TNFRSF1A, TNIP1, TNRC18, TONSL, TP53BP2, TPPP, TPR,
TPRN, TRA2A, TRA2B, TRIM2, TRIM3, TRIO, TRIP10, TRPC6, TRRAP, TSC22D4, TSHZ2, TTC7A, TTC9, TTN, TXNRD3, UBA6, UBAP2L, UBR4, UBR5, UNC45A, USB1, USP15, USP20, USP36, USP42,
VCY, VCY1B, VGF, VGLL4, VIRMA, VPS13D, VRK3, WASF1, WASF2, WASHC2A, WASHC2C, WDFY4, WDR4, WDR47, WDR7, WIPF1, WIZ, WNK3, WWC1, XIRP2, XKR4, XPO6, YJU2B, YRDC, ZBED4,
ZBTB4, ZC3H13, ZC3H18, ZC3H4, ZC3HAV1, ZCCHC7, ZDHHC8, ZFHX3, ZFP36, ZFP91, ZFPL1, ZFPM1, ZFYVE26, ZKSCAN4, ZMYM2, ZMYM3, ZNF142, ZNF212, ZNF219, ZNF318, ZNF324, ZNF385A, ZNF408, ZNF428, ZNF446,
ZNF513, ZNF598, ZNF608, ZNF777, ZNF784, ZZZ3
